Gene list: TG(22:4(7Z,10Z,13Z,16Z)/18:3(6Z,9Z,12Z)/20:4(8Z,11Z,14Z,17Z))
Species: Homo sapiens
Database: Harmonizome dataset HMDB Metabolites of Enzymes
Link: http://www.hmdb.ca/metabolites/HMDB54788
Set type: metabolite
Association: protein-metabolite associations by manual literature curation
Measurement: association by literature curation

Genes (34):
APOA1 APOA4 APOA5 APOB APOC3 APOE CD36 CEL CES1 CETP CPT1A CPT1B CPT2 DGAT1 DGAT2 LIPA LIPC LIPE LIPF LIPG LPL MGLL MOGAT1 MOGAT2 MOGAT3
MTTP P4HB PLB1 PNLIP PNLIPRP1 PNLIPRP2 PNPLA3 PNPLA4 SLC27A1
